# Interrupted pituitary stalk

Organism: Homo sapiens
Source: Human Phenotype Ontology gene annotations

A developmental defect characterized by a discontinuity of the pituitary stalk. The pituitary stalk, also known as the infundibulum or infundibular stalk, is the connection between the hypothalamus and the pituitary gland.

Genes with this phenotype in their diseases (1):
- ROBO1 (roundabout guidance receptor 1): pituitary hormone deficiency, combined or isolated, 8 (OMIM:620303, 3/5)

Identifier: HP:0034978
Parent terms: is a Abnormal pituitary stalk morphology
